# temtamy preaxial brachydactyly syndrome

Organism: Homo sapiens
Source: GenCC gene-disease validity submissions

Genes (1):
- CHSY1 (chondroitin sulfate synthase 1): strong (autosomal recessive, Labcorp Genetics (formerly Invitae)) PMID:21129727 PMID:21129728; supportive (autosomal recessive, Orphanet) PMID:21129728; definitive (autosomal recessive, G2P) PMID:9823490 PMID:19952732; definitive (autosomal recessive, ClinGen) PMID:21129727 PMID:21129728

Identifier: MONDO:0011533
